Organism: Homo sapiens
Source: Harmonizome dataset HMDB Metabolites of Enzymes
Set type: metabolite
Association: protein-metabolite associations by manual literature curation
Measurement: association by literature curation

Genes (42):
- PLSCR4 (phospholipid scramblase 4)
- PLD4 (phospholipase D family member 4)
- ATP11C (ATPase phospholipid transporting 11C (ATP11C blood group))
- ATP10D (ATPase phospholipid transporting 10D (putative))
- PLA2G2E (phospholipase A2 group IIE)
- SELENOI (selenoprotein I)
- ATP11A (ATPase phospholipid transporting 11A)
- PLSCR5 (phospholipid scramblase family member 5)
- PLA2G1B (phospholipase A2 group IB)
- PLA2G4B (phospholipase A2 group IVB)
- ATP11B (ATPase phospholipid transporting 11B (putative))
- ATP8B1 (ATPase phospholipid transporting 8B1)
- ATP10B (ATPase phospholipid transporting 10B (putative))
- ATP8B3 (ATPase phospholipid transporting 8B3)
- CEPT1 (choline/ethanolamine phosphotransferase 1)
- PLSCR2 (phospholipid scramblase 2)
- PLD2 (phospholipase D2)
- PISD (phosphatidylserine decarboxylase)
- PLA2G10 (phospholipase A2 group X)
- PLSCR3 (phospholipid scramblase 3)
- PLTP (phospholipid transfer protein)
- ATP8A1 (ATPase phospholipid transporting 8A1)
- PEMT (phosphatidylethanolamine N-methyltransferase)
- ATP10A (ATPase phospholipid transporting 10A (putative))
- PLA2G2F (phospholipase A2 group IIF)
- PLA2G12B (phospholipase A2 group XIIB)
- ATP8B4 (ATPase phospholipid transporting 8B4 (putative))
- PLA2G4A (phospholipase A2 group IVA)
- NAPEPLD (N-acyl phosphatidylethanolamine phospholipase D)
- PLA2G6 (phospholipase A2 group VI)
- PEBP1 (phosphatidylethanolamine binding protein 1)
- PLA2G5 (phospholipase A2 group V)
- PLA2G3 (phospholipase A2 group III)
- PLA2G2D (phospholipase A2 group IID)
- ATP8B2 (ATPase phospholipid transporting 8B2)
- PLSCR1 (phospholipid scramblase 1)
- PLD3 (phospholipase D family member 3)
- ABHD4 (abhydrolase domain containing 4, N-acyl phospholipase B)
- ATP8A2 (ATPase phospholipid transporting 8A2)
- PEBP4 (phosphatidylethanolamine binding protein 4)
- PLD1 (phospholipase D1)
- ATP9A (ATPase phospholipid transporting 9A)

Set: PE(14:0/14:0)
Link: http://www.hmdb.ca/metabolites/HMDB08821
